protein localization involved in establishment of planar polarity
Gallus gallus, Gene Ontology annotations

Any process in which a protein is transported to, and/or maintained in, a specific location in a cell that contributes to the establishment of planar polarity.

Identifier: GO:0090251
Synonyms: protein localisation involved in establishment of planar polarity
Parent terms: is a intracellular protein localization; part of establishment of planar polarity
Aspect: biological process
Evidence codes: IEA electronic annotation

Genes annotated directly (1):
- LOC414835 (cHz-cadherin): involved in, IEA
